Organism: Escherichia coli K-12
Source: Gene Ontology annotations
Aspect: molecular function
Evidence codes: IC inferred by curator; IDA direct assay; IMP mutant phenotype

Genes annotated directly (1):
- nanS (N-acetyl-9-O-acetylneuraminate esterase): enables, IMP PMID:19749043; IC PMID:21557376; IDA PMID:27481927

GO term: sialate O-acetylesterase activity
Catalysis of the reaction: N-acetyl-O-acetylneuraminate (free or glycosidically bound) + H2O = N-acetylneuraminate + acetate.
Identifier: GO:0001681
Parent terms: is a acetylesterase activity
